GO term: C-X-C motif chemokine 12 receptor activity
Species: Canis lupus familiaris
Database: Gene Ontology annotations
Description: Combining with the C-X-C motif chemokine 12 (CXCL12) and transmitting the signal from one side of the membrane to the other to initiate a change in cell activity.
Identifier: GO:0038147
Synonyms: CXCL12 receptor activity; stromal cell-derived factor-1 receptor activity
Parent terms: is a C-X-C chemokine receptor activity
Aspect: molecular function
Evidence codes: ISS sequence or structural similarity

Genes annotated directly (1):
- CXCR4 (C-X-C motif chemokine receptor 4): enables, ISS
